Gene list: NCI-H345
Species: Homo sapiens
Database: Harmonizome dataset Klijn et al., Nat. Biotechnol., 2015 Cell Line Gene Expression Profiles
Description: Small cell lung cancer cell line. (BRENDA Tissue and Enzyme Source Ontology, BTO_0003019)
Set type: cell line
Association: gene-cell line associations by differential expression of gene across cell lines
Measurement: gene expression by RNA-seq

High expression (1640):
ALMS1 ZFP14 EFHC1 PLA2G4B AK9 CBFA2T2 CHD6 SLC2A12 JMJD7-PLA2G4B ARHGAP33 ZACN LSM14B RALGPS1 PAXBP1-AS1 CCDC40 CEP85L GON4L SEMA6C CCDC39 NECAB3 CCNT2 KIRREL3 ZNF782 SS18L1 CFAP119
CYP1A1 ZNF512 JMJD7 FAM161A BARD1 THAP8 TTC3 CDH4 WSB2 HNRNPA3 REV3L PGAP1 GUSBP11 SAMD15 CDKN1B PABPC1L ICA1L MFSD6 E2F1 KLHL24 MDH1B MIAT KLF12 LOC148709 ACVR2A
CEP131 SPEF1 FAM117B ABI2 DONSON GOLGA2P5 ZDHHC17 TCP10L ZIC2 FIG4 DNAJC28 BRD8 CAMSAP1 NAB1 RBBP9 STRN SMAD5 FBXO36 FBXO43 USP37 CLIP3 KIFC2 SLC25A44 DYNC2I1 RIT1
VPS13A SMG5 SANBR ARHGAP39 GPR137C EFR3B ARL6IP1 SYT11 WDR27 STK11IP CALM1 ZBTB21 DNAH7 SLC9A3 PAXBP1 HACE1 EFCAB7 PCSK4 ZNF133 SAP130 TECTA DPY19L3 TCF12 IFT70A RGL4
OSBPL2 MAP6D1 DZANK1 C9orf72 RAB4B SAP30L WDR19 ZNF251 KIDINS220 CEP162 APLP1 TRIM36 CEP295 WRN WDR62 SLC12A5 MCF2L2 PASK PIDD1 HCN3 FHIP1B GFOD3P TP73 CNKSR3 ATAD2B
CCDC93 WDR90 SLC4A11 ZNF302 KLF11 MAST2 NEURL1B YPEL1 ANKHD1 SLC9A3-OT1 DNAJC10 URB1-DT ZNF322 TOP2A NUMA1 HDAC6 KMT2A FAM184A ACAP2 USP11 BLTP1 AGBL2 MICAL2 R3HDM2 CCNE2
PHIP ZNF420 ANKHD1-EIF4EBP3 EXOC7 BAHCC1 CDKN2C CHAF1B BICDL1 ODF2 C2CD3 LZTS3 LOC150776 PROSER3 ZNF292 RALGAPB NHS CCDC30 CEP250 RIBC1 DYRK1A PKD1 REV1 VAV2 ID2-AS1 DKFZP586I1420
SLC25A29 PABIR2 INPPL1 SLC25A27 RABL2A SETD4 AHI1 MTURN HECTD4 PLEKHH2 ZNF599 PCMTD2 LCA5 SERAC1 ESYT2 IRF2BP2 CEP83-DT SYNJ1 KIF24 CAMK1D PHF3 COTL1 RRAGB ZNF514 ZNF558
MTCL1 KHDC4 NCOA1 PKD1P1 STXBP5L LOC399491 ZNF337 CRY1 MAP3K10 CREBZF EFCAB12 VMAC CFAP210 ARMC2 ATAT1 POLR3GL SPAG16 EOLA1-DT GARRE1 TBCB SCAI LOC100506538 WDR35 GPRASP1 NPHP4
BCLAF3 MSH2 SARAF ZNF567 ZC3H6 H2AZ2 ERO1B MBIP RAB2B ZNF81 ACTMAP CCT3 SMYD3 AMOTL1 TAOK1 ZNF875 BRWD1 ZNF449 FNBP1L NCAPD3 CASP8AP2 VPS8 SLC25A14 ZNF507 LRRC37A4P
STARD9 TMEM181 HAUS5 POGZ ZNF529 MICAL1 LOC100128288 EID2B RSBN1 SETX PDE6B LRRC75A CCDC150 CDKN2D DUSP8 PCNT LOC100507283 SRSF11 DYNLT1 USP1 COQ8B CCP110 CACNA1A LINC01816 KMT2B
NCOA6 CEP192 TXNDC16 FBF1 MORN4 TIAM1 WDR88 GDF9 STMN1 TTC14 GSE1 CAMTA1 ZNF34 KNTC1 LOC100506985 RCAN3 C8orf82 ACAD8 GPC2 ZNF780B MORN2 CLBA1 CATSPERG FOXH1 ZNF461
HSF2 LOC100506276 PDE4DIP ZMYM3 GGN TCF19 GNRH2 TSNAXIP1 DNAJC27 IFT70B LIN37 AUTS2 ZNF184 SLX4 HP1BP3 ZMIZ2 SOX4 PHF8 MIR641 JUN MASP2 SLC36A4 LMBR1 IFT81 ETAA1
SCRIB IQUB SUDS3 SPRED3 BTG3 LRRC37B ATP2A3 PUM2 NOXRED1 MED25 TMEM232 FAM76B ZFP62 CIART DYRK1B GNRHR2 ZNF407 CKAP5 UBXN7 SON TMPO TIA1 TIGD3 LINC00673 ZNF571
CCDC191 CMIP CPLANE2 ZNF181 NUP188 FAM131A LOC100293044 CELF5 RSPH4A HMGN3 MSH6 ZNF250 AFDN B3GNT5 MZT1 DNAL1 LRP5L TTL SH3GLB1 CCDC121 ZMYND10 ZNF611 ZBTB40 SPIDR PLEKHG2
LRRC24 LTN1 ZDHHC13 JADE3 NBPF11 TRAPPC10 YWHAQ GDI1 KIAA1328 HNRNPH1 CFAP298 TARDBP VPS45 RIF1 FSD1L ALKBH6 CAMK2N2 FAM171A2 MADD VEZF1 PHOSPHO2 SCPEP1 TAF4 GCH1 CLEC16A
CDS2 RALGAPA1 NBPF1 KDM3A CCDC34 BTBD3 CXADR CEBPG UBA2 TMEM94 WRAP73 PAIP2B ZFP30 TIMELESS FBXO21 FLJ22184 BCL6B ZNF664 ARHGAP44 USP27X KCTD13 DIP2C PHF2 ING4 ARHGEF2
LRRC14 SMC6 LOC220729 WDPCP SLX4IP PRPF3 APAF1 CEP290 SPTB PTOV1-AS1 ZNF19 SYNE2 GNB1 PRKAB2 CASC2 ZFP69 BCL2 SCN8A BBS9 PHTF1 NFIB IFT52 CERS6 POLE FAM168B
FBXO48 SEC11C ABLIM2 MAGI2 RASL11B SPAST HECA CACNA1C LINC01144 KLHL15 PPM1A ARID4A TSSK3 ZNF396 FAM76A DNAH6 MAD2L2 KIAA1549 POLD3 VWA5B2 CEP89 FAM111B CCDC171 CNOT6 CCDC154
MCM4 USP13 NARF-IT1 CEP126 LOC100272217 PHF13 CHRM4 PCNX2 TTLL5 KLHL29 RBM39 LINC00526 TMEM79 NTAQ1 EID2 ZNF527 ASH1L DPF1 ZNF30 NINL ZNF687 KIF13B LAMTOR2 TRIM23 CENPA
SPICE1 CFAP221 SMC2 ZNF565 NODAL CAPS2 GDAP2 OTUD3 RFX2 SP3 ELMO2 GPRIN1 SLC27A3 SRSF2 STK32C DNAAF8 L3MBTL1 CALCOCO1 LOC728752 RTN3 UBQLN4 CFAP43 TRIQK KIF5A RALGAPA2
ZNF367 POLA1 LFNG LOC100130027 FAM193B ENDOV PTPRA DCAF5 USP16 DOP1B EMSY RIMKLA FBRSL1 ACYP1 ATRX LINC00294 C21orf58 SMC5 C19orf47 LRRC46 ADNP2 MNS1 DLL3 SLC26A11 MSANTD3-TMEFF1
USP20 ZNF260 DOCK3 LOC100507520 ARID1A FAM131B GKAP1 ZBTB46 ADAM22 CCDC14 SMARCC2 DGKE DNAI7 RWDD2A ZNF713 RNF144A MAP2 ATP2A1 UBR7 ITGA9 MATR3 DNMT3A RHPN1 TMEFF1 USP34
YBX2 RETREG2 CFAP44 ZNF146 FHDC1 DYDC2 SPPL2B SAMD4B FOXJ3 KLC1 OTULINL CATSPERQ PLXNA2 ZNF554 CEP85 PER3 RSKR PPIL6 CCNE1 PLXNB1 ZNF566 TAB3 ZBED5 SENP7 TMEM67
RNF187 RANBP17 ODAD4 SBK1 ZNF510 GMCL1 RPGR DNAJC18 PTAR1 ZNF585A MORN3 GAD1 LOC284837 IFT140 ZUP1 SPA17 ZNF846 LOC143666 FANCG C20orf204 SAXO6 DDX5 HEATR5B BSN MARCKSL1
VSIG10 GCA VPS16 STK36 UCP3 GNAZ RAPGEF4 TFCP2L1 SP4 CROCCP3 ZNF513 ZNF213 BLTP3B PRX AZIN1 PCLO ATL1 TULP4 FGD3 LOC100507670 SIRT2 ROBO1 SOS2 OSCP1 TRIM37
EZH2 NPAT SESTD1 CTNNBIP1 SHPRH VCF2 NRM ANKS1B WHRN DPY19L4 RAB3IP TOGARAM1 BCR KIF27 NBPF3 CCDC148 CASTOR3P PROCA1 UBN1 RERE GATAD2B AHSA2P ARHGAP32 ARRDC3 CCNO
ZNF195 ATAD5 POMT2 PBRM1 HS2ST1 NR2C1 CABLES2 TRIM33 LOC81691 SWT1 DNAAF3 KIF3B BBS12 CCDC74A TSPYL4 USP30 ZNF764 DNAAF1 COG1 PIAS3 TOP6BL FRAS1 DCDC2B CELSR3 KCNAB3
ZNF646 MTCL3 MSTO2P CFAP69 TRAF3IP2-AS1 PARP6 SCNN1A NRBP2 NPHP1 SYNE3 TSHZ1 CFAP70 RNF146 ZFYVE1 PIP4P1 CCDC183 WEE1 AMN1 NONO C1QTNF3 ZNF836 PHF10 ZNF397 GRID2IP CCDC87
KCNMB3 MAFG RTL6 SLC25A25 MAML1 TBCD LYSMD1 PARD6G-AS1 CARF CFAP57 IRF2BPL GNAQ FBXO11 IQCC ODF2L CDK5RAP2 BTBD8 KIF3C RADX PIP4K2C PTPDC1 OPA1 LOC653712 CLSPN BRD3
CENPF THAP5 VPS13A-AS1 GARNL3 ZNF607 E2F7 LANCL1 RBM33 ZNF48 ZNF445 PPM1B LOC100506504 FOXK2 EFCAB13 AGBL5 CAVIN4 GRIP1 XRCC5 DHX35 PSIP1 DCAF17 MTMR4 DPYSL3 EPHA10 SV2A
GAREM2 PSENEN BMF PHKA2 PKLR NASP TMEM151B NBEA C1QL3 CTXN1 KATNIP ZNF275 TRIM24 ZSCAN30 NAPB ZEB1-AS1 ARNT CNOT6L LRBA MYSM1 CCHCR1 DNAJC6 LMNTD2 DYNC2LI1 SLC2A13
KIAA0586 ARVCF ENO2 NR2C2 ANKRD12 U2AF1L4 MBD5 ANKRD10-IT1 SCNN1D KLHL12 ETS2 CENPI MIR570HG BMP8A ELAPOR2 LMLN LOC692247 PHKG2 LOC202181 TUBB3 ANKRD36C MUM1 PACS2 ZNF780A LOC100270804
PTPRU PLEKHG1 LRGUK SGSM2 LOC646719 KLHL7 ARGLU1 CAND1 AKAP1 SCYL2 RMC1 SNRNP200 CRHR1 TESK1 PRSS53 TMEM8B FGD5-AS1 ACER2 CDK19 CNIH2 TTBK2 RBM8A CFAP20DC DLEU2L NT5DC3
CCDC112 REPS2 ID2 BBOF1 ATRN FSIP1 CCDC24 PLPP6 MTSS1 DNMT3B USP27X-DT AK7 LOC100506127 FAM13B ELF2 ZNF517 CABP7 CEP97 PRKDC AMH ANKS3 DMTF1 RPRD1A LINC01521 SPAG5
ZFP90 LARP1B C21orf91 SGO2 ANKRD19P SAMTOR FAM229A ASXL2 NR1D2 RNF40 GID8 DVL3 WDR47 PRUNE1 GNG4 TBC1D16 ZNF821 AKT2 CFAP418 CCNP DRC1 HNRNPR NBPF12 CEP78 DTX3
MORN1 SUPT5H KCNIP4 KDM5B HOXB3 CAPN10 OFD1 DTNB GABPB1-IT1 RSRC2 CARHSP1 MIB1 POU2F1 KLHDC9 ARID1B FAM227A ADGRV1 ATP2B1-AS1 MED12L SNTA1 PAN2 ZSCAN16 PIGA EXOC5 ZDHHC21
KIF3A MTCL2 TRIM62 HNRNPA0 TBC1D4 MED14 SSX2IP TMEM169 LEMD3 FBXO5 POLI PDE5A IGFLR1 ATP11B RBM12B ZNF559-ZNF177 SPIN4 FAM171B ADGRB2 LOC171391 PJA1 RNF168 LZTFL1 ASRGL1 TTC41P
GRIPAP1 MAPK8IP1 OVOL3 RAB4B-EGLN2 BCKDHB ARHGEF19 FBXO15 RSPH1 HLCS LINC00910 FBXO42 LY6G5B SMPD3 DNAH10 RDH14 PPP1R26 BBS10 ZNF516 CDK5RAP3 ILF3 UBN2 GNRHR ZC3H12C ZSWIM6 ZBTB5
TET1 LOC554206 TENT4A LOC730098 ATAD2 RBM41 APH1A UNK LOC728024 QSER1 ZBTB8A LOC100507053 ULK4 ZNF706 CTDSPL2 SPPL3 DRC3 HSD11B1L NCAPG2 ZNF610 CNBD2 KLF10 APBA1 SEZ6L2 CAPRIN2
DOP1A TMCC2 C18orf32 UNC79 PNISR UBXN11 IL17RD PAK4 ZNF383 ZDHHC14 SYNRG GNAO1 PIK3R3 CAMK2B RNF38 NEB PHOSPHO2-KLHL23 CEP72 DCHS1 FRS3 TUFT1 RAB26 KDM5A ERVK13-1 NAALADL1
SSR2 SMG7-AS1 ING1 NSD3 KIF4A ARL4C RPS6KC1 CMC4 ZBTB6 LYSMD4 ULK2 MIR3917 WDR7 CAPNS1 CEP57L1 RNFT2 ORC4 MYCL KIF22 UNC119 LINC02878 FYN SLC4A8 IFT80 CHD1L
CRTC2 LCA5L KIAA0319 PARP2 CXXC1 RAB11B ROCK1 SELENOI DERL3 SYNJ2BP MOB4 MFN1 RSF1 SPAG8 KLHL2 PRMT6 PIGN TMTC4 RNF19A MBOAT2 MAP1B CREB1 ELP1 FAM174A XPO1
TAPT1 DLGAP3 C2orf69 AP3M2 MCM9 ANKRD49 COL4A4 CEP164 ZNF436-AS1 IFT88 SNHG28 TBCCD1 ATF2 GBA2 ZNF177 KMT2C CCER2 ACVR2B-AS1 REEP2 LOC100288152 PTBP3 CSPG5 RAD21 OS9 PCAT6
SLC16A8 PLCG1 LRRC8B ZBTB41 C20orf144 MACO1 KLHL23 MAZ TCP11L2 HIPK1 SATB2 ZNF585B CLK1 ING2 ANKRD6 FBXO38 HERC2P10 ZAN INTU ZMYM2 HMGN3-AS1 RNGTT DNAAF9 TTC21B SPSB3
NAV2 HNRNPDL ZYG11B APBB3 TTK THADA AGAP1 IL18BP TRIM9 TPR MIR4321 TBP RFX3 PSMD8 CATSPERE TIGD7 AK8 ZBTB44 DAAM1 CARMIL3 GBA1LP PANX1 HNRNPA2B1 COL4A3 AREL1
LOC100506473 RC3H2 LOC100510710 ASIC3 GSTA4 RAB41 ENO4 E2F2 HERC2P9 CCDC183-AS1 ING5 KLHL28 LOC283887 PEX1 DCST2 ZNF252P DIS3L2 CEP41 ZCCHC2 RIMKLB CFAP61 ERCC6L2 SPATA17 DDHD2 FP6628
LINC00667 TSEN54 ELOVL7 BSDC1 ZNF117 RPS6KL1 TCTN2 ECT2L GRIN3A PDZD4 KCTD7 LOC286367 YY1AP1 PIERCE1 GINS2 ZBTB14 EPB41 BAG5 ZNF451 PCDHB9 ARFGEF3 FAM111A PIP4K2B FAM120C EPB41L5
IQCK DCTN4 NDRG4 INTS9 AKAP5 EPM2AIP1 AGO4 MIMS2 CDKAL1 SETDB1 PPP1R16A POLR2I HNRNPL ERI2 LINC01089 KCNMB4 TSNARE1 CLCN5 CHRNB2 PRPF39 KIFAP3 ASH1L-AS1 TUBA1A PNMA1 ZCWPW2
PABIR3 CCNL2 SERINC1 DRC9 LRRC70 ZNF230 EML6 NT5C1B-RDH14 SMAD9 MTCP1 CFAP53 SPIRE1 GPD2 CHD8 OBI1 RUFY3 BRD3OS ARHGEF7 IQGAP3 VASH1 ZNF555 ANKRD36 AKT3 RGS16 SERTAD3
PACC1 SMA4 DYNC2H1 GAB2 SH3GLB2 RRM1 MEAF6 ZNF436 ATG14 CCDC136 RBAK SGPP2 MIA-RAB4B MEX3A ZC2HC1A DNAH17 LSM14A SPEN-AS1 KALRN LSM8 ZNF24 SOCS4 RUNDC3A PTBP2 BCAS3
CELF1 LOC642852 ANKRD42 MUC6 MACROH2A1 CFAP410 TBPL1 NUSAP1 RUNDC3B DIS3 LATS1 ZNF236 LOC100128416 SNAPIN TMED10P1 PALB2 BCL2L11 VPS39 PLEKHM1P1 NAA16 CCNG2 H1-0 CNTLN VAMP4 CHD2
SLC39A6 SVBP MCOLN1 LMTK2 RNR2 MTMR9LP CHML TBC1D30 ZNF674-AS1 MRPS21 LRP3 CNNM2 LRRC45 SLC39A9 TP53BP1 ATP6V0E2-AS1 BICRAL NKTR MIR4793 PLXNA3 ZKSCAN2 UBTD2 LPIN2 FAM241B GNL1
CCDC146 IGSF3 IFT122 KRABD2 ARL6IP6 SKOR1 STX17-AS1 PRKRA ADAMTS13 RELCH ZNF546 NEK10 HMGN2 RYBP TP53BP2 CHN2 FXR1 TBC1D24 ITIH4 CKAP2L CLCN6 TRAPPC9 RAPGEF5 DAGLA PTPN1
SETD5 TSTD2 CELF3 JMJD1C-AS1 DEPDC1B CLASP1 FBXO3 NFATC2IP GET1 KANSL3 ZNF211 MUSTN1 DDC FAM135A ALG1L1P MYO1D TMEM150C HMBOX1 KLF13 KLF7 PBX4 EEIG2 CEP95 DNAL4 UNC5CL
TBCEL ANKS1A LINC02210 PGS1 DTL TTC32 CLCN4 NAIP MT-TF PPM1D VIPAS39 ZNF483 VARS2 TMEM161B RASAL2 OSBPL8 PHF6 TRIM3 TARS3 PAXIP1 SMG1P5 GPATCH8 MOSPD2 MAN1C1 ARHGAP19
VPS13D HERC2P2 STAG2 TDRKH UBR3 OSBPL6 ILF3-DT VCPKMT LINC00471 CEND1 DDX12P PLEKHA3 MYEF2 VAMP2 IQCN PDCL3P4 NBPF15 COX7A1 SEC61A2 HCFC1 PRPSAP1 PPM1E CEP170B CCDC57 DIPK2A
SUCO ICA1 ZBTB49 WSB1 SMAD4 TOPORS NEK11 NUCKS1 SYP MIR616 C1QL1 KANSL1 DCST1 DLL4 APC2 LOC100506486 CREBRF SDHAF1 WDHD1 PLXNC1 COPG2 TP53INP1 HCN2 ANKRD53 CACNA1H
HES6 LOC100287808 RRM2 DLG3 EXD2 RAD51AP1 LIG4 RPGRIP1L SPATA25 MIR937 KBTBD2 CFAP36 LOC100507599 UBE2D2 VPS26C DGKZ ZNF747 SH2B1 PARD6G DENND4B MNT MYO7A TMEM260 FNDC5 CEP104
PRELID3A ROGDI ZNF354A FHOD3 DGKH STIL SETD1A EPC2 APOBEC2 KHDRBS1 CENPC GRIN2C ZNF701 LINC00926 RBMX STK35 CELF6 ALX3 CDK5R1 WBP1 ZKSCAN8 RIC8B PRPS2 PELI2 RRN3
KDM1B SRRM2 SMCHD1 PROX2 SNORA29 FRAT1 MAMDC4 KIF14 URI1 TNRC6C TUBB ADAR SVIP SLC4A1 GABBR1 CLUHP3 SCG2 DIP2A AMZ2P1 ARHGEF12 PHKA2-AS1 NEDD1 ILF2 DRC10 DDX17
WNK1 COQ7 PPP1R21 VEGFB ARL6 RBBP4 UVSSA SPATA7 METTL4 PSD ZNF333 TMEM107 ATP6V0A2 SCAF4 MBTD1 BRIP1 LMBRD2 ZFAT STXBP5 HS6ST1 CRNDE DDAH2 CDH24 PPP1R13B MYO19
HIP1R ULK1 PPP4R4 KMT2E LINC00652 HUWE1 STAG3 PRPF40A ZNF398 YPEL5 LOC155060 SF3A2 RUBCN KCNH2 LOC100506730 LOC100630918 PIK3CA RAB3B ZNF638 ZDBF2 KDM7A FAM185A ABAT CEP170 ZDHHC23
CCDC7 SUPT16H ZNF16 NRCAM MIS18BP1 PKDREJ CCDC163 KIF1B ARHGAP27P1 MIR573 NDOR1 ZNF559 TUG1 MATCAP1 LINC01128 USP49 TSC2 ZNF10 SLC4A9 TEX9 UHRF2 DDIT3 RIMS3 PRH1 IZUMO4
TRAPPC6B RFC4 NPTXR IFT172 SEPTIN4 USF2 TP53INP2 LOC400927 KLHL25 BCLAF1 TTC21A NCK2 GPATCH1 DLG2 MARCHF6 PTP4A3 ZNF775 ADCY5 TMEM237 KAT8 FAM161B FAM234B INO80B-WBP1 MAPT SUN1
SERGEF FAXC FAM24B-CUZD1 FOXJ2 CERS4 GOLGA8A OXR1 SELENON SLC18A2 TMEM44 NBAS GOLGA8B ZBTB10 ARHGAP19-SLIT1 SCAPER
